Addison's disease due to autoimmunity
Homo sapiens, Enrichr library DisGeNET

Set type: genes associated with a disease
Resource: https://www.disgenet.org

Genes (27):
AIRE CD226 CD274 CIITA CTLA4 CYP21A2 CYP27B1 FCRL3 FOXP3 GPR174 HLA-A HLA-B HLA-DRB1 HT IFIH1 IL2 IL2RA LINC01193 MICA MICB NFATC1 NUDT10 NUDT11 PTPN22 RBM45
SIAE TGM2
